Gene set: mitochondrial translational initiation
Organism: Homo sapiens
Source: Harmonizome dataset GO Biological Process Annotations 2015
Set type: biological process
The process preceding formation of the peptide bond between the first two amino acids of a protein in a mitochondrion. This includes the formation of a complex of the ribosome, mRNA, and an initiation complex that contains the first aminoacyl-tRNA. (Gene Ontology, GO_0070124)
Link: http://amigo.geneontology.org/amigo/term/GO:0070124

Genes (83):
- MRPS15 (mitochondrial ribosomal protein S15)
- MTIF3 (mitochondrial translational initiation factor 3)
- MRPL15 (mitochondrial ribosomal protein L15)
- MRPS27 (mitochondrial ribosomal protein S27)
- MRPS31 (mitochondrial ribosomal protein S31)
- GADD45GIP1 (GADD45G interacting protein 1)
- AURKAIP1 (aurora kinase A interacting protein 1)
- DAP3 (death associated protein 3)
- MRPL43 (mitochondrial ribosomal protein L43)
- MRPS35 (mitochondrial ribosomal protein S35)
- MRPL10 (mitochondrial ribosomal protein L10)
- MRPL22 (mitochondrial ribosomal protein L22)
- MRPL35 (mitochondrial ribosomal protein L35)
- MRPL27 (mitochondrial ribosomal protein L27)
- MRPS26 (mitochondrial ribosomal protein S26)
- MRPL44 (mitochondrial ribosomal protein L44)
- MRPL51 (mitochondrial ribosomal protein L51)
- MRPL12 (mitochondrial ribosomal protein L12)
- MRPL53 (mitochondrial ribosomal protein L53)
- MRPL54 (mitochondrial ribosomal protein L54)
- MRPL36 (mitochondrial ribosomal protein L36)
- MRPS7 (mitochondrial ribosomal protein S7)
- MRPL2 (mitochondrial ribosomal protein L2)
- MRPL20 (mitochondrial ribosomal protein L20)
- MRPS21 (mitochondrial ribosomal protein S21)
- MRPL18 (mitochondrial ribosomal protein L18)
- MRPL34 (mitochondrial ribosomal protein L34)
- MRPS14 (mitochondrial ribosomal protein S14)
- MRPL37 (mitochondrial ribosomal protein L37)
- MRPS11 (mitochondrial ribosomal protein S11)
- MRPL33 (mitochondrial ribosomal protein L33)
- KGD4 (alpha-ketoglutarate dehydrogenase subunit 4)
- MRPL58 (mitochondrial ribosomal protein L58)
- MRPL30 (mitochondrial ribosomal protein L30)
- MRPL50 (mitochondrial ribosomal protein L50)
- MRPS16 (mitochondrial ribosomal protein S16)
- MRPS6 (mitochondrial ribosomal protein S6)
- MRPL19 (mitochondrial ribosomal protein L19)
- MRPS18C (mitochondrial ribosomal protein S18C)
- MRPL49 (mitochondrial ribosomal protein L49)
- MRPS23 (mitochondrial ribosomal protein S23)
- MRPL4 (mitochondrial ribosomal protein L4)
- PTCD3 (pentatricopeptide repeat domain 3)
- MRPL13 (mitochondrial ribosomal protein L13)
- MRPS22 (mitochondrial ribosomal protein S22)
- MRPL1 (mitochondrial ribosomal protein L1)
- MRPL17 (mitochondrial ribosomal protein L17)
- MRPL21 (mitochondrial ribosomal protein L21)
- MRPS18A (mitochondrial ribosomal protein S18A)
- MRPL32 (mitochondrial ribosomal protein L32)
- MRPL55 (mitochondrial ribosomal protein L55)
- MRPS25 (mitochondrial ribosomal protein S25)
- MRPS9 (mitochondrial ribosomal protein S9)
- MRPS28 (mitochondrial ribosomal protein S28)
- MRPL9 (mitochondrial ribosomal protein L9)
- MRPS24 (mitochondrial ribosomal protein S24)
- MRPL38 (mitochondrial ribosomal protein L38)
- MRPS34 (mitochondrial ribosomal protein S34)
- MRPL46 (mitochondrial ribosomal protein L46)
- MRPL48 (mitochondrial ribosomal protein L48)
- MTIF2 (mitochondrial translational initiation factor 2)
- MRPL47 (mitochondrial ribosomal protein L47)
- MRPL40 (mitochondrial ribosomal protein L40)
- MRPS12 (mitochondrial ribosomal protein S12)
- MRPL3 (mitochondrial ribosomal protein L3)
- MRPL42 (mitochondrial ribosomal protein L42)
- MRPS10 (mitochondrial ribosomal protein S10)
- MRPL23 (mitochondrial ribosomal protein L23)
- MRPS33 (mitochondrial ribosomal protein S33)
- MRPL39 (mitochondrial ribosomal protein L39)
- MRPS30 (mitochondrial ribosomal protein S30)
- MRPS18B (mitochondrial ribosomal protein S18B)
- MRPL52 (mitochondrial ribosomal protein L52)
- MRPL11 (mitochondrial ribosomal protein L11)
- CHCHD1 (coiled-coil-helix-coiled-coil-helix domain containing 1)
- MRPL28 (mitochondrial ribosomal protein L28)
- MRPL14 (mitochondrial ribosomal protein L14)
- MTFMT (mitochondrial methionyl-tRNA formyltransferase)
- MRPL16 (mitochondrial ribosomal protein L16)
- MRPL24 (mitochondrial ribosomal protein L24)
- MRPL41 (mitochondrial ribosomal protein L41)
- MRPS5 (mitochondrial ribosomal protein S5)
- MRPS17 (mitochondrial ribosomal protein S17)
